Gene set: PMC6547541-13059 2019 1713 MOESM2 ESM.xlsx-PageRank DN-Unnamed 96
Species: Homo sapiens
Database: Enrichr library Rummagene signatures
Study: PMC6547541
Set type: gene sets mined from supplementary tables of open-access papers
Resource: https://rummagene.com/

Labelled down (14):
MRTFA, MYBL2, NFE2L3, PBX1, SCRT2, SMARCB1, TADA3, TFAM, TNFSF13, TRIM62, VTN, ZBTB22, ZBTB7A, ZNF664
